Organism: Mus musculus
Source: Gene Ontology annotations
Aspect: biological process
Evidence codes: IDA direct assay; IMP mutant phenotype; ISO sequence orthology

Genes annotated directly (6):
- Arx (aristaless related homeobox): involved in, IMP PMID:14561778
- Gata6 (GATA binding protein 6): acts upstream of or within, IMP (occurs in pancreas) PMID:16887115
- Insm1 (insulinoma-associated 1): involved in, IDA PMID:16511571
- Pax6 (paired box 6): involved in, ISO
- Rfx6 (regulatory factor X, 6): involved in, IMP PMID:20148032
- Vhl (von Hippel-Lindau tumor suppressor): acts upstream of or within, IMP PMID:25186293

Further genes annotated to more specific terms (2):
- Neurod1 (neurogenic differentiation 1)
- Nkx2-2 (NK2 homeobox 2)

GO term: pancreatic A cell differentiation
The process in which relatively unspecialized cells acquire specialized structural and functional features of a pancreatic A cell. A pancreatic A cell is a cell in the pancreas that secretes glucagon.
Identifier: GO:0003310
Synonyms: pancreatic alpha cell differentiation
Parent terms: is a enteroendocrine cell differentiation; part of endocrine pancreas development
Child terms with annotated genes: pancreatic A cell development (1); pancreatic A cell fate commitment (2)
